# spermatogenic failure 93

Organism: Mus musculus
Source: Alliance of Genome Resources disease annotations
Evidence codes: IEA electronic annotation

A spermatogenic failure characterized by nonosbtructive azoospermia or multiple morphologic abnormalities of the sperm flagella and markedly reduced progressive sperm motility that has material basis in homozygous mutation in the STK33 gene on chromosome 11p15.4.

Associated genes (1):
- Stk33 (serine/threonine kinase 33): implicated via orthology, IEA based on STK33 (Hsa)

Identifier: DOID:0070592
Synonyms: SPGF93
Parent terms: is a autosomal recessive disease; is a spermatogenic failure
